Organism: Homo sapiens
Source: Enrichr library DepMap WG CRISPR Screens Sanger CellLines 2019
Set type: genes whose CRISPR knockout reduces the fitness of a cancer cell line
Resource: https://depmap.org/

Genes (409):
ACTR3 ACVR2A ADAMTS3 AGAP6 AGR3 AKTIP ALDOC ALG10B ANGPTL3 ANKIB1 AP1S2 AP5M1 APOBEC4 ARB2A ARF1 ARF6 ARHGAP11A ARHGAP11B ARHGAP29 ARL4A ARPC1A ARPC2 ARPC3 ARSB ASCC1
ASCC3 ATG4C ATL2 ATP5MK ATP5PB ATP5PD BCAP29 BNIP3 BOD1L1 BORCS5 BRAT1 BRPF1 C2orf15 C4orf51 C5orf15 C8orf44 CALM2 CATSPER4 CBX3 CCAR1 CCDC152 CCDC172 CCDC66 CCDC9 CCNB1
CCNC CD151 CD163 CD48 CDK12 CDK4 CENATAC CEP192 CEP290 CFLAR CKS2 CLEC2B CMC1 CMTR1 CNEP1R1 CNOT1 CNOT9 CNTN1 COA5 COG3 COQ4 COX20 COX4I1 COX6A1 COX7C
COXFA4 CRIPTO CSN2 CSNK2A1 CTAGE9 CTDSPL2 CTNS CYB5R4 CYCS DCLRE1B DCTN4 DDTL DDX3X DDX42 DDX51 DDX55 DEFB1 DEFB114 DEFB129 DIS3 DLG1 DMAC2 DNAJA1 DNAJC11 DOHH
DPCD DPPA3 DPY19L2 DSTN DYNLL1 EAPP EEF2KMT EEIG2 EFR3A EIF1AY EIF4E2 ELMO2 ELMOD2 ERGIC2 EXOC1 EXOC2 EZR FADD FAIM FAM133B FAM177B FAM50A FAM91A1 FASN FCER1A
FCGR1A FECH FKBP3 FNBP1 FNDC3B FOSL1 FOXP2 FXN GATB GNG11 GOLGA6B GSTA5 GTF2H4 GTF2IRD2B GTSE1 H2AC18 H2AC20 H2BC18 HGF HGS HIGD2A HMGB1 HMGN5 HNRNPA1 HNRNPA1L2
HNRNPM HSBP1 HSP90B1 HUS1 HYOU1 ICE2 IGF1R IL18 INTS10 INTS5 IPO7 ISCA1 ISY1-RAB43 KDELR3 KDM1A KIF18B KIF20A KLF10 KLF5 KMT5B KNTC1 KRAS KRT1 KRT81 LAGE3
LARP1B LCE5A LGALS9 LGI1 LLPH LOC81691 LRRC37A3 LSM12 LYPD6 LYRM7 MARK2 MARS2 MAU2 MBOAT2 MED12 MED26 MGAT4A MICOS10 MRPL10 MRPL11 MRPL15 MRPL16 MRPL21 MRPL23 MRPL27
MRPL35 MRPL39 MRPL41 MRPL42 MRPL43 MRPL44 MRPL45 MRPL47 MRPL48 MRPL50 MRPL55 MRPS16 MRPS18A MRPS18C MRPS35 MRPS5 MRPS6 MRPS9 MST1 MT1B MTHFD2L MTIF2 MTRF1 MTRF1L MYH9
MYOT NAE1 NARS2 NAT2 NCKAP1 NDOR1 NDUFA1 NDUFA11 NDUFA13 NDUFA3 NDUFA6 NDUFB10 NDUFB7 NDUFC2 NDUFS7 NDUFS8 NHLRC2 NIPBL NOC4L NOTCH2NLA NSMCE4A NXF2 NXF3 NXT1 ODR4
OTUD4 PARD6B PDE4DIP PDSS1 PET117 PFDN5 PFN1 PGAM1 PHGR1 PIGA PIGY PIK3C3 PIK3CA PIK3CB PIP5K1A PKN2 POLR1E POLR2M POTEF POTEG POU5F1 POU5F1B PPP2CA PPP2R2A PPP3CC
PPP4R2 PPT2 PRAC1 PRKAR2A PRP4K PSMC5 PSMD8 PSMG2 PTPA PTPN2 RAB1A RAD9A RAD9B RARS2 RBM18 RBM28 RBSN RIMBP3B RMI1 RMND1 RNF103-CHMP3 RNF4 RPL36AL RPL39L RPRD1B
RPUSD4 RUMY4 RWDD4 S100A10 S100G SART1 SCAP SCARB2 SCLT1 SDHB SDHD SERINC3 SETD7 SIGLEC8 SKAP2 SLC31A1 SLC35A1 SLC44A5 SLF1 SMAGP SNAP23 SNAP91 SNX25 SPANXC SPRYD4
SRP14 SRSF6 STAG2 STARD5 STARD7 STK24 STYX SUCLA2 SUMO2 TACC3 TADA1 TADA2B TAF5L TAX1BP1 TEFM TFAM TFB1M TFB2M TFDP1 TFG THG1L TIMM17A TIMM22 TIMM23 TIPARP
TLK2 TMEM165 TMEM168 TMEM242 TMEM258 TMEM50B TMEM92 TMSB15A TOE1 TP53BP2 TRAM1L1 TRIM37 TRMT10C TTC19 TTF2 TUFM UBE2H UBE2K UBE2N UFC1 UGT1A8 UGT2B15 UQCRH UQCRQ UROD
USP12 USP18 UTP23 VARS2 VCX2 VPS4A VTI1B WAPL WASHC2A WDR73 WFDC13 WWTR1 XPOT YEATS4 YIPF3 YPEL5 YWHAE ZC3H15 ZFP14 ZMAT2 ZMYM2 ZNF141 ZNF143 ZNF180 ZNF404
ZNF429 ZNF441 ZNF486 ZNF519 ZNF664 ZNF705D ZNF730 ZNF812P ZNF83

Gene set: PL4
